Organism: Homo sapiens
Source: GenCC gene-disease validity submissions

Genes (1):
- HYOU1 (hypoxia up-regulated 1): limited (autosomal recessive, Ambry Genetics); limited (autosomal recessive, ClinGen) PMID:10037731 PMID:11714735; limited (unknown, Labcorp Genetics (formerly Invitae)) PMID:27913302 PMID:31785789; strong (autosomal recessive, PanelApp Australia) PMID:27913302

Disease: granulocytopenia with immunoglobulin abnormality
Identifier: MONDO:0009305
